microRNA set: Trpm7
Species: Mus musculus
Database: miEAA, miRTarBase mature

microRNAs (1):
- mmu-miR-7b-5p
